Organism: Homo sapiens
Source: miEAA, GO Annotations indirect mature

microRNAs (128):
- hsa-miR-103a-3p
- hsa-miR-107
- hsa-miR-10b-5p
- hsa-miR-124-3p
- hsa-miR-1277-5p
- hsa-miR-1295b-3p
- hsa-miR-1296-5p
- hsa-miR-150-5p
- hsa-miR-155-5p
- hsa-miR-15a-5p
- hsa-miR-15b-5p
- hsa-miR-16-5p
- hsa-miR-186-3p
- hsa-miR-193b-3p
- hsa-miR-195-5p
- hsa-miR-200c-3p
- hsa-miR-205-5p
- hsa-miR-2053
- hsa-miR-20b-5p
- hsa-miR-211-3p
- hsa-miR-2116-3p
- hsa-miR-212-5p
- hsa-miR-223-3p
- hsa-miR-23b-3p
- hsa-miR-24-3p
- hsa-miR-2681-5p
- hsa-miR-26b-5p
- hsa-miR-2909
- hsa-miR-29a-3p
- hsa-miR-301a-5p
- hsa-miR-301b-5p
- hsa-miR-302a-3p
- hsa-miR-302b-3p
- hsa-miR-302d-3p
- hsa-miR-31-5p
- hsa-miR-3125
- hsa-miR-3150b-3p
- hsa-miR-3158-3p
- hsa-miR-3161
- hsa-miR-3189-3p
- hsa-miR-345-3p
- hsa-miR-361-5p
- hsa-miR-3617-5p
- hsa-miR-362-5p
- hsa-miR-3664-5p
- hsa-miR-372-3p
- hsa-miR-376a-3p
- hsa-miR-3910
- hsa-miR-3916
- hsa-miR-410-3p
- hsa-miR-424-5p
- hsa-miR-4256
- hsa-miR-4257
- hsa-miR-4270
- hsa-miR-4290
- hsa-miR-4310
- hsa-miR-4441
- hsa-miR-4446-3p
- hsa-miR-4468
- hsa-miR-4492
- hsa-miR-4498
- hsa-miR-4505
- hsa-miR-450b-3p
- hsa-miR-4670-3p
- hsa-miR-4705
- hsa-miR-4713-5p
- hsa-miR-4714-5p
- hsa-miR-4731-5p
- hsa-miR-4747-3p
- hsa-miR-4750-3p
- hsa-miR-4772-5p
- hsa-miR-4784
- hsa-miR-488-5p
- hsa-miR-495-3p
- hsa-miR-497-5p
- hsa-miR-5001-5p
- hsa-miR-500b-5p
- hsa-miR-5088-5p
- hsa-miR-514a-5p
- hsa-miR-5186
- hsa-miR-524-5p
- hsa-miR-532-3p
- hsa-miR-548aa
- hsa-miR-548ap-3p
- hsa-miR-548as-3p
- hsa-miR-548at-3p
- hsa-miR-548ay-3p
- hsa-miR-548t-3p
- hsa-miR-556-3p
- hsa-miR-5582-5p
- hsa-miR-5585-5p
- hsa-miR-5591-3p
- hsa-miR-5688
- hsa-miR-5787
- hsa-miR-590-3p
- hsa-miR-599
- hsa-miR-622
- hsa-miR-638
- hsa-miR-641
- hsa-miR-6507-5p
- hsa-miR-660-5p
- hsa-miR-663a
- hsa-miR-6754-5p
- hsa-miR-6757-3p
- hsa-miR-6779-3p
- hsa-miR-6800-5p
- hsa-miR-6802-5p
- hsa-miR-6804-5p
- hsa-miR-6838-5p
- hsa-miR-6847-5p
- hsa-miR-6849-3p
- hsa-miR-6856-3p
- hsa-miR-6859-5p
- hsa-miR-6872-3p
- hsa-miR-6894-5p
- hsa-miR-7154-3p
- hsa-miR-7157-5p
- hsa-miR-762
- hsa-miR-765
- hsa-miR-766-5p
- hsa-miR-769-3p
- hsa-miR-7976
- hsa-miR-7977
- hsa-miR-8071
- hsa-miR-885-5p
- hsa-miR-892b
- hsa-miR-92a-3p
- hsa-miR-935

microRNA set: cyclin-dependent protein kinase activity (GO:0097472)
